# nuclear speck

Organism: Danio rerio
Source: Gene Ontology annotations
Aspect: cellular component
Evidence codes: IBA biological aspect of ancestor; IEA electronic annotation; ISS sequence or structural similarity

A discrete extra-nucleolar subnuclear domain, 20-50 in number, in which splicing factors are seen to be localized by immunofluorescence microscopy.

Genes annotated directly (8):
- alkbh5 (alkB homolog 5, RNA demethylase): is active in, IBA | located in, ISS; IEA
- fam76b (family with sequence similarity 76 member B): is active in, IBA | located in, ISS
- srsf1b (serine and arginine rich splicing factor 1b): is active in, IBA | located in, ISS; IEA
- eif4ea (eukaryotic translation initiation factor 4ea): located in, ISS
- srsf1a (serine and arginine rich splicing factor 1a): is active in, IBA | located in, IEA
- ppp1r8a (protein phosphatase 1, regulatory subunit 8a): is active in, IBA | located in, IEA
- eif4e1b (eukaryotic translation initiation factor 4E family member 1B): located in, ISS
- tut1 (terminal uridylyl transferase 1, U6 snRNA-specific): is active in, IBA | located in, ISS; IEA

Genes annotated directly: is active in, IBA (7):
chtopa poldip3 rbm4.1 rmi2 si:dkey-17o15.2 srsf9 u2af2a

Genes annotated directly: located in, IEA (41):
prpf18 hnrnpub cbll1 cdk13 toe1 ylpm1 pias1a thoc5 ogg1 apex1 srsf10a rnf34b srsf3b thoc6 crnkl1 psme4a rchy1 sarnp sfpq nxf1b maml3 pias1b cdk12 dhx36 sf3a1
sf3b1 maml2 maml1 arl6ip4 smu1b cdc5l pnn rbm15 spop wt1b rnps1 psme4b prpf6 pias2 msl1b fto

Genes annotated directly: located in, ISS; IEA (33):
- slu7 (SLU7 homolog, splicing factor)
- inppl1b (inositol polyphosphate phosphatase-like 1b)
- smndc1 (survival motor neuron domain containing 1)
- ccnl1b (cyclin L1b)
- mettl3 (methyltransferase like 3)
- arglu1b (arginine and glutamate rich 1b)
- pspc1 (paraspeckle component 1)
- rbm8a (RNA binding motif protein 8A)
- msl1a (MSL complex subunit 1a)
- prpf31 (PRP31 pre-mRNA processing factor 31 homolog (yeast))
- ascc3 (activating signal cointegrator 1 complex subunit 3)
- magoh (mago homolog, exon junction complex subunit)
- ddx46 (DEAD-box helicase 46)
- scnm1 (sodium channel modifier 1)
- atoh8 (atonal bHLH transcription factor 8)
- arglu1a (arginine and glutamate rich 1a)
- zc3h14 (zinc finger CCCH-type containing 14)
- inppl1a (inositol polyphosphate phosphatase like 1a)
- patl1 (PAT1 homolog 1, processing body mRNA decay factor)
- sumo1 (small ubiquitin like modifier 1)
- setd1ba (SET domain containing 1B, histone lysine methyltransferase a)
- sart3 (spliceosome associated factor 3, U4/U6 recycling protein)
- eif4a3 (eukaryotic translation initiation factor 4A3)
- casc3 (casc3 exon junction complex subunit)
- smu1a (SMU1 DNA replication regulator and spliceosomal factor a)
- cpsf6 (cleavage and polyadenylation specific factor 6)
- cwc22 (CWC22 spliceosome associated protein)
- thoc7 (THO complex 7)
- srp54 (signal recognition particle 54)
- wtap (WT1 associated protein)
- abitram (actin binding transcription modulator)
- znf830 (zinc finger protein 830)
- zgc:103482 (zgc:103482)

Identifier: GO:0016607
Synonyms: nuclear speckle; nuclear speckles; splicing speckle
Parent terms: is a nuclear ribonucleoprotein granule
